Gene set: challenged
Species: Homo sapiens
Database: Harmonizome dataset GeneRIF Biological Term Annotations
Set type: biological term
Association: gene-biological term associations from literature-supported statements describing functions of genes
Measurement: association by literature curation

Genes (21):
SMPX, TLR2, HSPA5, RUNX2, NFE2L2, CXCL8, IL6, ADIPOQ, TLR4, AZU1, CD163, BAX, APP, IL10, BAK1, FLT3LG, PPFIA1, MIR145, EPO, KCNH2, HP
